Organism: Mus musculus
Source: miEAA, miRPathDB GO Molecular function mature

microRNAs (20):
- mmu-miR-1968-5p
- mmu-miR-331-3p
- mmu-miR-291b-5p
- mmu-miR-335-5p
- mmu-miR-1960
- mmu-miR-673-3p
- mmu-miR-493-3p
- mmu-miR-1224-5p
- mmu-miR-409-3p
- mmu-miR-328-3p
- mmu-miR-152-3p
- mmu-miR-486a-5p
- mmu-miR-3475-3p
- mmu-miR-148b-3p
- mmu-miR-486b-5p
- mmu-miR-291a-5p
- mmu-miR-3058-5p
- mmu-miR-3074-1-3p
- mmu-miR-3077-3p
- mmu-miR-378a-3p

microRNA set: peptide antigen binding
